Organism: Homo sapiens
Source: miEAA, TransmiR Transcription factors precursor

microRNAs (1):
hsa-mir-4485

microRNA set: MDM2
